Synaptic term: extrinsic component of synaptic membrane
Species: Homo sapiens
Database: SynGO expert annotations, shown on human orthologs
Identifier: GO:0099243
Parent terms: under synaptic membrane

Genes annotated directly (2):
- OLFM1 (olfactomedin 1): (Intact tissue, Antibody, Western blot, Biochemical fractionation) PMID 25218043
- SARM1 (sterile alpha and TIR motif containing 1): (Cultured neurons, Intact tissue, Antibody, Confocal, Biochemical fractionation) PMID 21555464
